Organism: Homo sapiens
Source: GenCC gene-disease validity submissions

Genes (1):
- SH3KBP1 (SH3 domain containing kinase binding protein 1): limited (x-linked, Ambry Genetics); limited (x-linked, ClinGen) PMID:11071869 PMID:21708930; limited (unknown, Labcorp Genetics (formerly Invitae)) PMID:21708930 PMID:29636373; moderate (x-linked, PanelApp Australia) PMID:21708930 PMID:29636373; 1 more

Disease: immunodeficiency 61
Identifier: MONDO:0010296
